# IBA57-DT

Organism: Homo sapiens
Source: Enrichr library lncHUB lncRNA Co-Expression
Set type: genes whose expression correlates most with the named gene across public RNA-seq samples
Resource: https://amp.pharm.mssm.edu/lnchub/

Genes (100):
EME2 DMAP1 SDR39U1 TMEM240 SNRNP35 PMFBP1 KAT2A NPIPB7 PCED1A ATXN7L2 ATG4B YPEL3 PTOV1 ZNF358 PIDD1 TAFAZZIN TCEA2 ARHGDIG NPIPA9 NPIPA5 RNF208 ZNF692 YJU2B NPIPA3 ING5
APBB3 PAXX ARMC12 FKBP8 NPIPA8 ZNF580 ZNF276 PPP2R3B KAT8 SPSB3 ZSCAN1 PSME3IP1 BCL2L2-PABPN1 SNRNP70 WASHC1 LRRC24 ZNF821 YPEL1 SH2B1 PRKRIP1 ARL16 FBXO44 QTRT1 ZNF133 HSD11B1L
PDZD7 CLASRP INO80E PRR3 MATCAP1 LUC7L NEIL1 BRICD5 CORT PLA2G6 TUBG2 D2HGDH SPACA6 GLI4 RHPN1 PACS2 SPRN EXD3 METTL26 TIGD1 CDK5RAP3 SAMD1 DPH7 RING1 ARHGAP33
E4F1 CENPT PABPN1 LY6G5B GPR62 ZNF337 KIFC2 GJC2 C3orf62 C1orf35 NPIPA2 CENATAC SAPCD1 TAF1C ANKS3 ZNF205 DALRD3 AKAP8L PJVK RNASEH2C TRAPPC12 DXO SUGP1 NPIPA7 CASKIN1
